Organism: Homo sapiens
Source: Human Phenotype Ontology gene annotations
Further genes annotated only to more specific terms: 2649

Genes with this phenotype in their diseases (3):
- ZEB2 (zinc finger E-box binding homeobox 2): Mowat-Wilson syndrome (OMIM:235730, 22/221)
- TSHR (thyroid stimulating hormone receptor): Familial hyperthyroidism due to mutations in TSH receptor (ORPHA:424)
- FKBP14 (FKBP prolyl isomerase 14): Kyphoscoliotic Ehlers-Danlos syndrome due to FKBP22 deficiency (ORPHA:300179, occasional)

Phenotype: Abnormal eye morphology
A structural anomaly of the globe of the eye, or bulbus oculi.
Identifier: HP:0012372
Synonyms: Abnormal eye structure; Abnormality of the globe; Abnormally shaped eye
Parent terms: is a Abnormality of the eye
Child terms with annotated genes: Abnormal uvea morphology (619); Coloboma (246); Abnormal sclera morphology (155); Phthisis bulbi (19); Abnormal anterior eye segment morphology (1381); Abnormal posterior eye segment morphology (1475); Abnormality of the vasculature of the eye (454); Aplasia/Hypoplasia affecting the eye (502); Neoplasm of the eye (41); Abnormality of globe location (1200); Abnormality of globe size (347)
